Organism: Homo sapiens
Source: Orphanet rare diseases and associated genes

Associated genes (1):
- COQ2 (coenzyme Q2, polyprenyltransferase): major susceptibility factor, PMID:23758206

Disease: Multiple system atrophy, cerebellar type
Multiple system atrophy, cerebellar type (MSA-c) is a form of multiple system atrophy (MSA) with predominant cerebellar features (gait and limb ataxia, oculomotor dysfunction, and dysarthria).
Identifier: ORPHA:227510
Parent terms: is a Non-hereditary degenerative ataxia; is a Multiple system atrophy
